Set: amino-acid betaine metabolic process
Species: Homo sapiens
Database: Harmonizome dataset GO Biological Process Annotations 2023
Description: The chemical reactions and pathways involving any betaine, the N-trimethyl derivative of an amino acid. (Gene Ontology, GO_0006577)
Link: http://amigo.geneontology.org/amigo/term/GO_0006577
Set type: biological process
Association: gene-biological process associations from curated gene annotations
Measurement: association by literature curation

Genes (7):
BHMT, BHMT2, CPT1A, CPT1B, CPT1C, CPT2, CROT
